Transcription factor: PROP1 (PROP paired-like homeobox 1)
Species: Homo sapiens
Database: ChEA3 tissue library, fibroblast
Content: genes co-expressed with the factor in samples of this tissue

Co-expressed genes (300):
REXO1L8P OR52E3P LLNLF-136C3.1 RP11-290L1.6 RP5-837O21.2 MTND4P20 GSTA10P DUSP8P2 OR4G11P RP1-142F18.2 RP11-159K7.1 PLEKHG7 ACTR3BP6 SLC25A6P1 GPR45 IL13 GAPDHP52 AC019178.3 ENPP7 VN1R87P RP11-1223D19.5 AC008694.3 RP11-191L9.5 LHFPL3 THAP12P6
KLK12 R3HDM2P2 DUX4L9 SPATA31D1 RFX6 TNRC18P3 AC060834.2 PRAMEF33 TMEM252 POU4F2 RS1 TGM6 TRAF6P1 FGFBP2 RP11-417L14.1 NLRP4 CCDC179 CLEC6A RP11-333A23.2 SLC22A7 U40455.1 MED15P6 DPPA5 MEIOSIN OR7E37P
FAM197Y8 HAO2 FIGNL2 SLC16A11 NF1P7 DLX5 GIMAP4 SLC6A10P PNCK C1orf87 DUSP8P1 CLEC12B UCP3 NR1H4 TUBAL3 NRG2 VSIG8 RP11-885B4.2 WDR87 CYP1D1P GABRA1 SH2D7 RP11-15K19.2 RPL23AP35 KRTAP4-16
PCDH8P1 HS3ST4 SNX18P12 RBBP8P1 UPP2 RP11-350E12.5 TMCO5B PRODH2 FOXI2 AC026369.1 PAH PHACTR3 DUX4 SUCLG2P4 NOXRED1 SACK1B ATP13A4 EXOC3L4 AFF2 RP4-791K14.2 FZD10 ANKRD34A GARIN1B ARHGAP30 UCN3
DPEP3 MYO16 SPDYE7P AC112198.1 GAD2 STAR KLRK1 IFNL3P1 EPHA6 PURG SETP22 FASLG AC096664.1 RP11-54D18.2 BSN RLIMP2 NTNG2 RP13-608F4.5 SACK1H DLX3 GDF7 OR7E148P PROCA1 RD3 RP1-296G17.3
ANKRD20A9P OTOA ADAMTS18 PHB1P9 RP11-329N22.2 NAA11 MTCO1P24 NKD2 DGAT2 MESP2 CHRD LMOD2 MAFA SEZ6L PKHD1L1 EMCN ZNF837 POU3F3 TNFRSF17 TSPAN32 KLF15 RP11-252A24.2 AC004019.10 USH2A MUC6
RP5-928E24.4 ERLIN2 SLITRK2 AICDA SKOR2 VSX1 PLB1 MEIG1 AC009487.6 GABRA3 TBR1 LRFN1 BRSK2 HS3ST2 OPRL1 PCBD2 RIPPLY3 LDLRAD4 PPIAL4G PPP1R9A ARK2C MICAL2 ADPRHL1 PCYT1B RP11-638L3.4
NOVA1 GS1-309P15.4 SHISA9 ASIC4 RAB26 AC008686.1 ANGPT4 MOBP MDGA2 RND1 VXN IL31RA IQCN CSPG5 AC004386.4 CRB1 ABC7-42418200C9.1 MIR9-1HG DMRTA1 CCDC170 FOXO3B DYDC2 PSD4 PTPRO FAM110D
FLRT1 CCDC78 GDF5-AS1 ITPRID1 SNTN AC092638.2 SLC12A1 ATP8A2 SPTSSB RASA4B DOK3 FAM180B ADRB3 C1QC KB-1980E6.2 CTD-2062F14.2 MAS1 CCL16 ADRB1 CD180 HNF1B TMPRSS11B POM121L9P FAM124B ADCYAP1R1
SKIDA1 FOXB1 TRMT9B PFN4 TCEANC KCNJ16 NANOGP1 RP11-333E13.4 YBX1P10 FUT2 GAN NMNAT2 CDC42BPG AC026271.5 DCAKD HS3ST3B1 GSTO2 CD300E PXYLP1 CCR6 PAX6 ZNF688 MICA SDK2 KDM6B
BX004987.1 RAB37 DDX43 ASPA BCL10 ADAM28 DNAJB5P1 AC083899.1 AFMID SENP2 MSX1 PPIE SAMD14 PAK5 CDH8 ICA1 TMEM41A SLC16A10 ARHGAP4 KDM3B DOK2 LASP1NB SRARP AC074141.3 DNAJB13
DAPK2 NAIF1 LMNTD1 ETV3 SYT12 RPLP0P2 ZNF48 CTC-479C5.12 APOA2 GATM TEX2 RP11-822E23.6 SRRM4 UBE3D LMX1B TRAF3IP3 AQR RP5-1187M17.10 RIMS3 PEAK3 SCLY PROSER3 TDRD12 NOVA2 BLTP3A
